Gene list: mek1
Species: Homo sapiens
Database: Harmonizome dataset Phosphosite Textmining Biological Term Annotations
Set type: biological term
Association: protein-biological term associations by occurrence of biological term in abstracts of publications describing phosphosite on protein
Measurement: association by text-mining

Genes (86):
ELK1, TH, NOX5, PTPN11, MYC, MYOD1, H2BC3, MAPK14, MAP2K5, KSR1, PTK2, H2AX, SMAD3, ARRB1, TP53, BAD, GTF2I, PPARG, SMAD2, CCND1, PPARA, PCYT1A, PTTG1, GATA4, WNK1,
ANTXR1, H3-3B, STAT1, MAPK3, PAK1, MAPK7, VRK1, DUSP6, MYL12B, POU5F1, GSK3B, PLA2G4A, CEBPA, FLT3, ANTXR2, GSK3A, EIF2S1, POU4F1, BCL2, SHC1, CEBPB, PDPK1, JUN, GJA1, RPS6KA1,
EGFR, MRTFA, MAPK8, MAP2K2, MAP2K1, EIF2AK2, GOLGA2, STAT3, RPS6KA3, MAPK1, CDX2, CREB1, RELA, GAB1, ATF2, PNPLA8, MOS, CANX, NFKBIA, LRP1, RAF1, PRKCD, AKT1, NR4A2, CILK1,
ATF1, PXN, MET, RBM17, HNRNPK, BLVRA, H3C1, MTOR, JAK2, MAPK8IP3, STAT5A
